regulation of nephron tubule epithelial cell differentiation
Gallus gallus, Gene Ontology annotations

Any process that modulates the frequency, rate or extent of nephron tubule epithelial cell differentiation.

Identifier: GO:0072182
Parent terms: is a regulation of epithelial cell differentiation involved in kidney development
Regulates: regulates nephron tubule epithelial cell differentiation
Child terms with annotated genes: negative regulation of nephron tubule epithelial cell differentiation (1); regulation of metanephric nephron tubule epithelial cell differentiation (1); positive regulation of nephron tubule epithelial cell differentiation (2)
Aspect: biological process
Evidence codes: IEA electronic annotation; ISS sequence or structural similarity

Genes annotated directly (2):
- CTNNB1 (catenin beta 1): involved in, IEA
- GATA3 (GATA binding protein 3): involved in, ISS; IEA

Further genes annotated to more specific terms (4):
- LHX1 (LIM homeobox 1)
- PROM1 (prominin 1)
- OSR1 (odd-skipped related transciption factor 1)
- LIF (leukemia inhibitory factor)
